# Fanconi anemia complementation group L

Organism: Xenopus tropicalis
Source: Alliance of Genome Resources disease annotations
Evidence codes: IEA electronic annotation

A Fanconi anemia that has material basis in homozygous or compound heterozygous mutation in the PHF9 gene on chromosome 2p16.

Associated genes (1):
- fancl (FA complementation group L): implicated via orthology, IEA based on FANCL (Hsa)

Identifier: DOID:0111082
Synonyms: FANCL; FANCL-RELATED CONDITION
Parent terms: is a autosomal recessive disease; is a Fanconi anemia
